# resistance to chemicals: increased (sodium acetate)

Organism: Saccharomyces cerevisiae S288C
Source: Saccharomyces Genome Database phenotype annotations

Genes whose perturbation gives this phenotype (2):
- ENA2 (Na(+)-exporting P-type ATPase ENA2): overexpression, classical genetics PMID:23262128
- RSP5 (NEDD4 family E3 ubiquitin-protein ligase): reduction of function, classical genetics PMID:29106511

Parent terms: is a resistance to chemicals: increased
